# broad specificity oxidative DNA demethylase activity

Organism: Aspergillus nidulans FGSC A4
Source: Gene Ontology annotations
Aspect: molecular function
Evidence codes: IBA biological aspect of ancestor

Catalysis of the reaction: a methylated nucleobase within DNA + 2-oxoglutarate + O2 = a nucleobase within DNA + formaldehyde + succinate + CO2. Catalyzes oxidative demethylation of the DNA base lesions N1- methyladenine, N3-methylcytosine, N1-methylguanine, and N3- methylthymine. Can also act of RNA.

Genes annotated directly (2):
- ANIA_03951 (uncharacterized protein): enables, IBA
- ANIA_07782 (alpha-ketoglutarate-dependent dioxygenase AlkB family protein): enables, IBA

Identifier: GO:0035516
Synonyms: 2-oxoglutarate-dependent DNA demethylase
Parent terms: is a 2-oxoglutarate-dependent dioxygenase activity; is a DNA demethylase activity
